# BMP4 (bone morphogenetic protein 4)

Organism: Homo sapiens
Source: TransmiR v3, literature

Activated microRNAs (5):
- hsa-mir-200c: PMID 20621051
- hsa-mir-205: PMID 20621051
- hsa-mir-200b: PMID 20621051
- hsa-mir-145: PMID 21673106
- hsa-mir-200a: PMID 20621051
